# protein secretion by the type II secretion system

Organism: Pseudomonas aeruginosa PAO1
Source: Gene Ontology annotations
Aspect: biological process
Evidence codes: IBA biological aspect of ancestor; IDA direct assay; IEA electronic annotation

The process in which proteins are secreted across the outer membrane of Gram-negative bacteria by the type II secretion system. Proteins using this pathway are first translocated across the cytoplasmic membrane via the Sec or Tat pathways.

Genes annotated directly (26):
- lasB (elastase LasB): involved in, IDA PMID:9642203
- PA2939 (aminopeptidase): involved in, IDA PMID:9642203
- xcpU (type II secretion system protein H): involved in, IDA PMID:9818381; IEA; IBA
- xcpS (type II secretion system protein F): involved in, IDA PMID:9818381; IEA; IBA
- lipC (lipase LipC): involved in, IDA PMID:10564475
- xcpP (type II secretion system protein N): involved in, IDA PMID:9818381
- prpL: involved in, IDA PMID:18203852
- xcpY (type II secretion system protein L): involved in, IDA PMID:9818381; IEA
- plcB (phospholipase C): involved in, IDA PMID:15306013
- phoA (alkaline phosphatase): involved in, IDA PMID:3138529
- xcpT (type II secretion system protein G): involved in, IDA PMID:9818381; IEA; IBA
- xcpR (type II secretion system protein E): involved in, IDA PMID:9818381; IEA; IBA
- plcH (hemolytic phospholipase C): involved in, IDA PMID:11726509
- xcpX (type II secretion system protein K): involved in, IDA PMID:9818381; IBA
- plcN (non-hemolytic phospholipase C): involved in, IDA PMID:11726509
- PA0689 (hypothetical protein): involved in, IDA PMID:22835944
- lasA (protease LasA): involved in, IDA PMID:9642203
- PA0688 (alkaline phosphatase L): involved in, IDA PMID:11985723
- xcpZ (type II secretion system protein M): involved in, IDA PMID:9818381; IEA
- xcpW (type II secretion system protein J): involved in, IDA PMID:9818381; IEA; IBA
- lipA (lactonizing lipase): involved in, IDA PMID:7946464
- xcpQ (type II secretion system protein D): involved in, IDA PMID:9818381; IEA; IBA
- xcpV (type II secretion system protein I): involved in, IDA PMID:9818381; IEA; IBA
- PA0572 (hypothetical protein): involved in, IDA PMID:20947426
- cbpD (chitin-binding protein CbpD): involved in, IDA PMID:10671445
- rbsC (ribose ABC transporter permease): involved in, IDA PMID:7901198

Genes annotated directly: involved in, IEA (5):
- PA0686 (type II secretion system protein HxcR)
- PA2675 (type II secretion system protein)
- fimU (type 4 fimbrial biogenesis protein FimU)
- fimT (type 4 fimbrial biogenesis protein FimT)
- PA0683 (type II secretion system protein)

Genes annotated directly: involved in, IBA (5):
PA1382, PA2676, pilC, PA3140, PA2674

Genes annotated directly: involved in, IEA; IBA (7):
- PA0681 (HxcT pseudopilin)
- PA0685 (type II secretion system protein)
- PA0678 (HxcU pseudopilin)
- PA0677 (HxcW pseudopilin)
- xqhA (secretion protein XqhA)
- PA0680 (HxcV pseudopilin)
- PA0687 (type II secretion system protein)

Identifier: GO:0015628
Synonyms: protein secretion by the T2S; protein secretion by the T2SS; protein secretion by the type II protein secretion system; type II protein secretion system
Parent terms: is a protein secretion; is a protein transport across the cell outer membrane
